Organism: Mus musculus
Source: Gene Ontology annotations
Aspect: molecular function
Evidence codes: IBA biological aspect of ancestor; IDA direct assay; IEA electronic annotation; ISO sequence orthology

Genes annotated directly (1):
- Ppox: enables, IDA PMID:3346226; IDA (part of heme A biosynthetic process) PMID:3346226; IDA (part of heme B biosynthetic process) PMID:3346226; IDA PMID:7607249; 4 more

GO term: protoporphyrinogen oxidase activity, oxygen as acceptor
Catalysis of the reaction: 3 O2 + protoporphyrinogen IX = 3 H2O2 + protoporphyrin IX.
Identifier: GO:0004729
Synonyms: oxygen-dependent protoporphyrinogen oxidase activity
Parent terms: is a oxidoreductase activity, acting on the CH-CH group of donors, oxygen as acceptor; is a protoporphyrinogen oxidase activity
